# NR5A1 (nuclear receptor subfamily 5 group A member 1)

Organism: Homo sapiens
Source: ChEA3 tissue library, heart
Content: genes co-expressed with the factor in samples of this tissue

Co-expressed genes (300):
PDCL2, PRR35, C2orf78, TUBB8P6, NGB, RPLP0P11, RPL17P11, FAM90A28P, RAX, RPSAP66, NKX2-4, RIT2, AC008155.1, SPMIP9, HNRNPA1P60, SLC25A3P1, CD164L2, EIF5AP4, RP11-298C3.2, FGF3, MSX2P1, EIF4E1B, MROH3P, AP000354.2, RANP5,
TUBB4AP1, C1orf94, TUBB8B, RPSAP57, TEX19, RP11-168P6.2, RBPJL, KRT8P30, RP11-669B18.1, HMGB3P6, RHBDF1P1, SPANXD, AC073310.4, RPS15AP18, MAGEB2, HS3ST6, RPL23AP59, RP11-272G22.2, RPSAP49, DMRTB1, HMGA1P1, NPM1P34, GLT6D1, CCT5P2, RPL14P5,
KRT18P65, BHLHA9, CYP2A13, OR52A1, RPL12P26, SEPTIN7P8, RPL13P, HNRNPCP8, P2RX2, CTAGE12P, HMGB1P12, CTD-2545M3.6, VDAC1P13, EEF1A1P34, RP11-77P16.1, CLPSL2, SPANXC, CACNG5, RPL21P13, STIP1P3, KRT17P1, MAGEA9, AC002069.5, RPSAP10, TERT,
AC002075.4, RP11-88I21.1, RPL15P1, RP11-356M20.1, HCG4P8, OR52N2, RPSAP7, MMD2, PRSS41, PRSS29P, PTMAP8, AC079807.1, RP4-595K12.2, UBE2SP1, TUBB4BP3, LAPTM4BP1, RP1-228H13.1, GH2, CTB-47B8.1, UBBP3, SYNGR4, RPS24P6, SEMG1, RPL8P2, AC072052.7,
VSTM2B, PPATP1, KB-1090H4.2, DGAT2L7P, RP5-1100H13.3, RP11-810H18.1, CTD-2122P11.1, RP6-24A23.6, RPS4XP19, YTHDF2P1, TEX13B, HNRNPA1P47, TRIM15, ACTG1P11, ACTG1P2, AC105402.2, HMGA1P3, CLPSL1, CRYGD, RP3-412A9.15, HNRNPA1P61, RPL7AP38, LRFN2, BTF3P7, RP1-146I3.1,
PRR23D2, RPL26P3, LL0XNC01-16G2.1, RPL35P4, ASS1P9, RP11-164C12.1, KRT17P6, AHCYP4, RPL21P2, RPL10AP3, RPS8P10, LGALS7B, PGAM1P12, FAM90A27P, KRT18P8, CFL1P4, WFDC5, GPR6, RPL18P11, RP11-382N13.3, AC007365.4, CDX4, CRYGFP, CTC-458A3.1, RP1-15D7.1,
AC024162.2, RP11-322E11.1, OR5H8, RPL7AP25, LIN28AP1, RP11-569G9.7, SNRPEP3, AC079305.5, PALM3, RHOV, ETV3L, SAR1AP1, PRB3, RP11-1100L3.4, RP11-507E23.1, RPL7AP58, NDUFA5P10, CT47A7, CTB-70D19.1, RP1-161C16.1, RP11-654E17.2, LHX5, DASS-23B5.2, CNN2P10, GLDCP1,
ALG1L7P, RPL3P5, AC004129.9, HNRNPA1P13, RPSAP1, KRT18P9, TUBB8P7, HNRNPA1P32, C19orf84, KRT8P43, RP11-94D20.1, SPDYC, KRT18P68, NUTM1, ACTR3P3, RP11-747H12.5, PABPC1L2B, CDC20P1, LHX3, SALL1P1, CTD-2571E19.3, RP11-393K19.1, EIF1P4, KRT8P38, RBMXP1,
RP11-483K5.2, RPL7AP73, AC104308.2, RP11-227H15.7, PABPC1P10, HSBP1P2, ACTBP9, TUBB8P9, RPS3P6, RPL18AP15, RP11-336N8.3, RP11-30K9.7, RP11-760D2.10, RP11-58K22.2, CYP4F44P, CRYGEP, STRA8, RP11-162O12.1, RPL17P37, NANOGP2, CNN2P12, RTBDN, AC136352.2, FOXH1, S100A11P1,
HSPD1P8, EEF1A1P41, AC016831.5, SSU72L3, ACTG1P13, TSPY5P, RPL23AP73, AC016691.2, RP1-37N7.5, RP11-108B14.4, GSC2, VDAC1P3, OR5H5P, TPI1P4, KB-1683C8.1, RPL37P3, PYDC1, RP11-672L10.5, HNRNPA1P69, NPM1P41, SINHCAFP1, AC091633.2, KRT8P35, HMGA1P7, CTC-518B2.8,
RP11-29O6.2, RP11-335F8.2, HNRNPA1P19, EVPLL, AC015977.5, RP11-417L14.1, RP11-575M4.1, CRISP2, CTD-3214H19.12, CPNE9, GAB4, CALHM3, RP11-438P9.1, RPS2P6, MRPL2P1, KRT16P4, ARL6IP1P1, RP11-467N20.7, BHLHE23, RPS15AP9, COX7A2P2, PADI3, GAPDHP37, ARPC3P2, RPSAP47,
PPP1R14BP2, LIPK, RP5-1121H13.1, CHCHD2P7, RP11-1379J22.7, RP11-184C23.4, CTD-2515C13.1, UBE2NP1, RP11-385M4.3, RPS2P2, RP11-573G6.2, HNRNPA1P20, FTLP12, RP11-190G13.4, RP11-459A10.1, CD8B2, BTF3P2, TUBB7P, SPATA31A1, RP11-158N24.1, TUBB1P1, FMO8P, HSPD1P2, SPATA31A5, KRT17P2
